Organism: Homo sapiens
Source: Enrichr library BioPlex 2017
Set type: proteins that physically interact with the named protein or belong to its complex
Resource: http://bioplex.hms.harvard.edu/

Genes (11):
- ALOX5 (arachidonate 5-lipoxygenase)
- APBB2 (amyloid beta precursor protein binding family B member 2)
- C6orf141 (chromosome 6 open reading frame 141)
- CAV3 (caveolin 3)
- COG6 (component of oligomeric golgi complex 6)
- KLHL40 (kelch like family member 40)
- PAK5 (p21 (RAC1) activated kinase 5)
- PSMC3 (proteasome 26S subunit, ATPase 3)
- PTCD3 (pentatricopeptide repeat domain 3)
- S100A6 (S100 calcium binding protein A6)
- WASHC3 (WASH complex subunit 3)

Set: TBC1D2B
